Transcription factor: HNF1A (HNF1 homeobox A)
Species: Homo sapiens
Database: ChEA3 tissue library, heart
Content: genes co-expressed with the factor in samples of this tissue

Co-expressed genes (300):
AC005336.5, C1orf210, PTMAP5, CD226, FTH1P11, KCNH1, SLC22A2, PTMAP2, UBE3D, ZNF169, MTCO1P53, ZNF69, CENPO, ZNF764, FAM110A, SLC25A45, MTRNR2L5, VPS37C, PCYT1B, KIAA0513, TAL1, ST6GAL2, METTL13, FLAD1, WDR55,
RPF2, ATF7IP2, NUAK2, ANKRD40, IRF2, GGA3, ANKRD13C, ATF1, RAB35, SP3, RAB3A, SFSWAP, SAMHD1, CDT1, ADAMTSL2, RUFY1, SAP30BP, SRD5A3, ZFPM2, HEXIM1, BAIAP2L1, ZNF814, UBE2V2, CGRRF1, POLD1,
TXLNA, SPTLC1, PPA2, DRG1, USP49, RNF123, FXYD5, CD68, XPO5, PMM2, PTGS1, ARFGAP2, GTF2IRD2, DNTTIP2, AC113404.1, DGCR2, XRN1, SRSF1, ZMIZ1, MCM5, ANKHD1, SRSF4, ARHGAP26, ANKRD28, KDM3A,
MAP3K5, GLB1, B4GALT5, ISOC1, RIOK3, CFAP68, U2AF2, NUMB, ELOVL7, MXD4, MTURN, NDUFS6, LCOR, SPPL2A, LARP4B, SLIT2, FTH1P10, PKHD1L1, PPP4R2, SMARCE1, GSE1, ADIPOR1, TYRO3, DDX21, CAMK2D,
PDS5A, MED13, SLC44A2, OGFRL1, CAVIN2, KDM5C, CREBBP, MYLK, ARPP19, WDR26, ARL6IP4, TGFB1, GLUL, DKC1, EIF3M, OAZ1, MTCO2P12, ILF3, BTBD1, PLEKHJ1, NFIX, AC240274.1, ARID1A, H2AC12, MANF,
SDHC, HSPA4, TRAM1, COPB2, MLYCD, RBM8A, SERINC3, ARL6IP5, ZMYM2, PARP1, RNF217, USP15, ARHGDIB, DCTN1, GLS, ERICH3, CNOT1, GARS1, WARS1, ADCY9, MTCO3P12, CALM3, NASP, RBM39, PCM1,
FUS, ZNF75A, SIAE, TPM4, ATP5MC3, KLF13, UBAP2L, CCNL1, HINT3, SCAND3, NBR1, NPM1P14, CIRBP, TAGLN2, OR4E1, FAM166AP7, RP11-109E12.4, RPS14P7, RP11-48L13.1, KB-1582A10.1, AC093698.4, RP11-98L5.5, MTCYBP10, AC006390.4, TRAV31,
OR2A41P, DEFA9P, RP11-342F21.1, DUTP3, MTCO3P31, WBP1LP12, RP11-361A23.1, RPL30P16, NDUFB2P1, RP11-101E19.7, RP11-448N3.1, RP11-636N17.1, MRPS31P1, AC024361.1, RP11-679I18.4, OR4G3P, POM121L12, OR4E2, MTHFD2P3, SPANXN2, RP11-560L11.1, RP11-647P12.2, TRBV23OR9-2, OR8X1P, OR5H14,
XTBD1P2, MEP1AP4, OR5AP2, RP11-131J4.12, RP11-220H4.2, RP11-768G3.1, TGIF2LY, HNF4GP1, RP11-405F3.2, DADB-110M10.7, XXBAC-BPG32J3.19, HNRNPMP2, RP11-457D20.1, SCGB1D5P, RP11-146P2.1, RP11-339D20.1, RP11-380D15.2, HSPE1P23, OR4K12P, PIGPP2, OR4A21P, RP11-690C23.5, TUBB4BP1, AC016907.2, RP11-762N20.1,
PSMC1P13, OR52Z1, RP13-147D17.1, RP11-170L3.5, RP11-79C6.1, RP5-1068H6.1, SLC5A4P1, YWHAQP9, RP11-282M24.1, RP13-644M16.2, CRIPTOP1, B3GNT2P1, KRTAP5-3, AL133475.1, TXNL1P1, RP3-393B19.1, RP11-267C16.2, OR11H5P, RP11-344N17.9, RP11-472F19.1, RP11-450H5.3, KRT127P, RP11-362B23.1, CYCSP46, PHB1P14,
OR51A2, OR51F4P, BNIP3P6, CTD-2526A2.5, HPRT1P3, OR4R2P, OR5AL1, RP11-406A20.5, RP11-73B8.3, AC087499.8, CTD-2533K21.2, RP1-50A13.1, RP11-802H3.1, UBL5P1, OR5AQ1P, RP11-622A1.1, RP11-72J9.1, SIAH1P1, RP11-510N19.3, SAPCD2P4, OR5H4P, RP11-1396O13.22, AC010731.6, RP11-84O12.3, RP11-557C9.1,
MTCO1P47, MTND3P17, RP11-449I17.9, RP3-431C21.1, RP11-42I10.3, ABHD17AP8, AF277315.19, CBX1P5, CBX3P8, OR6S1, PNPLA4P1, RP11-157B13.1, RP11-157B13.14, RP11-23B7.4, RP11-291O7.1, RP11-405P11.1, RP11-44I10.5, RP11-630H24.3, RP5-1136G13.1, RPL31P9, TRIM60P13, OR6C3, RP11-157F24.1, RP11-216P16.4, RP11-841C19.4
